P3H4 (Homo sapiens): relations recorded in MSigDB transcription factor motif sets

P3H4 has its expression controlled by ELF2; LEF1; MAX; MAZ; MTF1; MYC; SMAD4; SP1.